Organism: Homo sapiens
Source: miEAA, NPInter mature

microRNAs (10):
hsa-miR-4257, hsa-miR-525-3p, hsa-miR-3133, hsa-miR-570-3p, hsa-miR-4303, hsa-miR-383-5p, hsa-miR-3126-3p, hsa-miR-520a-3p, hsa-miR-632, hsa-miR-128-3p

microRNA set: BNC1
